Polyomavirus allograft nephropathy
Homo sapiens, Enrichr library Rare Diseases GeneRIF ARCHS4 Predictions

Set type: genes associated with a disease
Resource: https://www.ncbi.nlm.nih.gov/gene/about-generif

Genes (200):
ABCA7, ABTB1, ADAM8, ADCY7, ADGRE5, ADGRG3, AKNA, ALOX5, ANXA11, AP5B1, APBB1IP, APOBR, ARAP1, ARHGAP25, ARHGAP27, ARHGAP30, ARHGAP4, ARHGAP45, ARHGAP9, ARHGEF1, ARHGEF18, ARRB2, ATG16L2, ATP2A3, BCL3,
BTN3A1, C5AR1, CARD11, CCDC88B, CD37, CD4, CD53, CDC42SE1, CEACAM3, CFP, CORO1A, CORO7, COTL1, CRTC2, CSF2RB, CSF3R, CSK, CTDSP1, CTSS, CXCR1, CXCR2, CYBA, CYBC1, CYTH1, CYTH4,
DENND1C, DENND4B, DNM2, DOK3, DPEP2, EFHD2, EHBP1L1, ELF4, EML3, EVI2B, FBRS, FCGR3A, FGD3, FGR, FKBP8, FMNL1, FPR1, GBP2, GIMAP1-GIMAP5, GMIP, GNAI2, GPSM3, GRK2, GRK6, HCK,
HCLS1, HLA-A, HLA-B, HLA-C, HLA-E, ICAM3, IL10RA, IL16, IL17RA, IL4R, IRF1, IRF9, ITGAX, KLF13, KLF2, LAPTM5, LCP1, LFNG, LGALS9, LILRB2, LILRB3, LIMD2, LITAF, LRCH4, LRP10,
LRRC25, LSP1, LYN, MAN2B1, MAP3K3, MGAT1, MMP25, MOB3A, MYO1F, MYO1G, MYO9B, NADK, NBEAL2, NCF1, NCF1B, NCF1C, NCF2, NCF4, NFAM1, NLRC5, NOD2, OGFR, OSCAR, P2RY13, PACS1,
PARP10, PARVG, PIK3CD, PIK3R5, PILRA, PLCB2, PLEKHO2, PPM1M, PPP1R18, PRKCD, PSD4, PSTPIP1, PTAFR, PTK2B, PTPN6, R3HDM4, RAC2, RAPGEF1, RARA, RASAL3, RASGRP2, RASSF5, RELB, RGS14, RHOG,
RIN3, RNF166, RPS6KA1, S1PR4, SASH3, SBNO2, SECTM1, SELPLG, SH3BP1, SHKBP1, SIGLEC5, SIGLEC9, SIPA1, SLC12A9, SMAP2, SPI1, STAT5B, STAT6, STK40, STXBP2, SUN2, TAGAP, TAP1, TBC1D10C, TCIRG1,
TFEB, TGFB1, THEMIS2, TLR2, TMC6, TMC8, TNFRSF10C, TNFRSF14, TNFRSF1B, TNIP1, TRAPPC14, TRIM25, TYK2, TYMP, UBALD2, UNC13D, UNC93B1, VASP, VSIR, WAS, WIPF1, XPO6, YPEL3, ZDHHC18, ZYX
